Organism: Sus scrofa
Source: Gene Ontology annotations
Aspect: biological process
Evidence codes: IEA electronic annotation; ISS sequence or structural similarity

Genes annotated directly (4):
- RFX5 (regulatory factor X5): involved in, IEA
- AZU1 (azurocidin 1): involved in, ISS; IEA
- XBP1 (X-box binding protein 1): involved in, IEA
- JAK2 (Janus kinase 2): involved in, IEA

GO term: positive regulation of MHC class II biosynthetic process
Any process that activates or increases the frequency, rate or extent of the chemical reactions and pathways resulting in the formation of MHC class II.
Identifier: GO:0045348
Synonyms: positive regulation of major histocompatibility complex class II biosynthesis; positive regulation of major histocompatibility complex class II biosynthetic process; positive regulation of MHC class II anabolism; positive regulation of MHC class II biosynthesis; positive regulation of MHC class II formation; positive regulation of MHC class II synthesis
Parent terms: is a positive regulation of macromolecule biosynthetic process; is a regulation of MHC class II biosynthetic process
Regulates: positively regulates MHC class II biosynthetic process
